CCDC87 (Homo sapiens): relations recorded in curated interaction databases

CCDC87 interacts with AIRE (BioGRID) [PMID 23443559]; CDK9 (BioGRID) [PMID 17643375]; CDR2 (IntAct/BioGRID) [PMID 32296183]; CEP250 (BioGRID) [PMID 23443559]; CYLD (BioGRID) [PMID 27591049]; ESR2 (IntAct) [PMID 25604459]; GOLGA2 (IntAct/BioGRID) [PMID 25416956, 32296183]; KASH5 (IntAct/BioGRID/HPRD) [PMID 16189514]; KRT15 (IntAct/BioGRID) [PMID 25416956]; MEPCE (BioGRID) [PMID 17643375]; MKI67 (IntAct/BioGRID) [PMID 26949251]; PRKN (BioGRID) [PMID 35256949]; RNF123 (BioGRID) [PMID 29676528]; RUVBL1 (BioGRID) [PMID 17643375]; RUVBL2 (BioGRID) [PMID 17643375]; STAT3 (IntAct/BioGRID) [PMID 25814554]; SUN2 (IntAct) [PMID 22555292]; TRIM27 (IntAct/BioGRID) [PMID 25416956]; TRIM54 (IntAct/BioGRID) [PMID 25416956]; USHBP1 (IntAct/BioGRID) [PMID 25416956]; VIRMA (BioGRID) [PMID 29507755]; YAP1 (IntAct/BioGRID) [PMID 35044719].